GO term: tRNA pseudouridine(38/39) synthase activity
Species: Sus scrofa
Database: Gene Ontology annotations
Description: Catalysis of the reaction: uridine(38/39) in tRNA = pseudouridine(38/39) in tRNA. Modifies uridine(38) and/or uridine(39) in tRNA.
Identifier: GO:0160154
Parent terms: is a tRNA pseudouridine synthase activity
Aspect: molecular function
Evidence codes: IEA electronic annotation

Genes annotated directly (1):
- PUS3 (pseudouridine synthase 3): enables, IEA
